# negative regulation of potassium ion export across plasma membrane

Organism: Canis lupus familiaris
Source: Gene Ontology annotations
Aspect: biological process
Evidence codes: IEA electronic annotation

Any process that stops, prevents or reduces the frequency, rate or extent of potassium ion export across the plasma membrane.

Genes annotated directly: involved in, IEA (5):
KCNE3 KCNE5 KCNH2 NEDD4 NEDD4L

Identifier: GO:1903765
Synonyms: down regulation of potassium ion export across plasma membrane; down-regulation of potassium ion export across plasma membrane; downregulation of potassium ion export across plasma membrane; inhibition of potassium ion export across plasma membrane
Parent terms: is a negative regulation of potassium ion transmembrane transport; is a regulation of potassium ion export across plasma membrane
Regulates: negatively regulates potassium ion export across plasma membrane
